Organism: Homo sapiens
Source: Harmonizome dataset ChEA Transcription Factor Targets
Set type: transcription factor
Association: target gene-transcription factor associations from low-throughput or high-throughput transcription factor functional studies
Measurement: association by data aggregation

Genes (137):
- CTAG1B (cancer/testis antigen 1B)
- UGT1A1 (UDP glucuronosyltransferase family 1 member A1)
- HOXA10 (homeobox A10)
- TMEM50B (transmembrane protein 50B)
- FAM3A (FAM3 metabolism regulating signaling molecule A)
- EVA1C (eva-1 homolog C)
- GTPBP10 (GTP binding protein 10)
- XIAP (X-linked inhibitor of apoptosis)
- FZD1 (frizzled class receptor 1)
- EEF1A1 (eukaryotic translation elongation factor 1 alpha 1)
- CRYZL1 (crystallin zeta like 1)
- TRPM8 (transient receptor potential cation channel subfamily M member 8)
- TRIM5 (tripartite motif containing 5)
- MDFIC (MyoD family inhibitor domain containing)
- MTCP1 (mature T cell proliferation 1)
- TRAM1L1 (translocation associated membrane protein 1 like 1)
- NFS1 (NFS1 cysteine desulfurase)
- TRIM34 (tripartite motif containing 34)
- FOXP4 (forkhead box P4)
- MRPS6 (mitochondrial ribosomal protein S6)
- KIR2DL1 (killer cell immunoglobulin like receptor, two Ig domains and long cytoplasmic tail 1)
- CFTR (CF transmembrane conductance regulator)
- CRAT (carnitine O-acetyltransferase)
- RAB11FIP3 (RAB11 family interacting protein 3)
- CCDC93 (CCC complex scaffolding subunit CCDC93)
- CAPZA2 (capping actin protein of muscle Z-line subunit alpha 2)
- DDX43 (DEAD-box helicase 43)
- HOXA5 (homeobox A5)
- STEAP1 (STEAP family member 1)
- DEPDC5 (DEP domain containing 5, GATOR1 subcomplex subunit)
- SETD9 (SET domain containing 9)
- CTTNBP2 (cortactin binding protein 2)
- LINC02913 (long independently transcribed non-coding RNA 2913)
- SLC4A3 (solute carrier family 4 member 3)
- PTPA (protein phosphatase 2 phosphatase activator)
- RPL10 (ribosomal protein L10)
- GDI1 (GDP dissociation inhibitor 1)
- EIF4ENIF1 (eukaryotic translation initiation factor 4E nuclear import factor 1)
- TUFT1 (tuftelin 1)
- KHDC1 (KH domain containing 1)
- BMP4 (bone morphogenetic protein 4)
- ST7 (suppression of tumorigenicity 7)
- HMGB1 (high mobility group box 1)
- SPP2 (secreted phosphoprotein 2)
- HBQ1 (hemoglobin subunit theta 1)
- HOXA11 (homeobox A11)
- DDHD1 (DDHD domain containing 1)
- DKC1 (dyskerin pseudouridine synthase 1)
- RPS9 (ribosomal protein S9)
- CAV1 (caveolin 1)
- CDH2 (cadherin 2)
- ITSN1 (intersectin 1)
- TIMP3 (TIMP metallopeptidase inhibitor 3)
- PSMG1 (proteasome assembly chaperone 1)
- SELENBP1 (selenium binding protein 1)
- NLRP12 (NLR family pyrin domain containing 12)
- MIER3 (MIER family member 3)
- RAD50 (RAD50 double strand break repair protein)
- MAP3K1 (mitogen-activated protein kinase kinase kinase 1)
- BCL11B (BCL11 transcription factor B)
- VPS72 (vacuolar protein sorting 72 homolog)
- HBE1 (hemoglobin subunit epsilon 1)
- STEAP2 (STEAP2 metalloreductase)
- HOXA3 (homeobox A3)
- SACK1C (scaffolding CK1 anchoring protein C)
- ATP11A (ATPase phospholipid transporting 11A)
- CHPF (chondroitin polymerizing factor)
- CCN2 (cellular communication network factor 2)
- SYT8 (synaptotagmin 8)
- FBXO7 (F-box protein 7)
- APOA1 (apolipoprotein A1)
- MCF2L (MCF.2 cell line derived transforming sequence like)
- PAXBP1 (PAX3 and PAX7 binding protein 1)
- FGF1 (fibroblast growth factor 1)
- TP53BP1 (tumor protein p53 binding protein 1)
- SYN3 (synapsin III)
- HOXA1 (homeobox A1)
- KATNAL1 (katanin catalytic subunit A1 like 1)
- MOXD1 (monooxygenase DBH like 1)
- HOXA9 (homeobox A9)
- SLC22A11 (solute carrier family 22 member 11)
- IER5L (immediate early response 5 like)
- OR51T1 (olfactory receptor family 51 subfamily T member 1)
- INHA (inhibin subunit alpha)
- IFNGR2 (interferon gamma receptor 2)
- THOC2 (THO complex subunit 2)
- BRWD1 (bromodomain and WD repeat domain containing 1)
- TH (tyrosine hydroxylase)
- BUD13 (BUD13 spliceosome associated protein)
- MED30 (mediator complex subunit 30)
- DONSON (DNA replication fork stabilization factor DONSON)
- TES (testin LIM domain protein)
- POGZ (pogo transposable element derived with ZNF domain)
- SPAG4 (sperm associated antigen 4)
- MET (MET proto-oncogene, receptor tyrosine kinase)
- ARHGAP26 (Rho GTPase activating protein 26)
- CGN (cingulin)
- IFNAR1 (interferon alpha and beta receptor subunit 1)
- STAG2 (STAG2 cohesin complex component)
- RBM39 (RNA binding motif protein 39)
- AXIN1 (axin 1)
- IFNAR2 (interferon alpha and beta receptor subunit 2)
- SERF2 (small EDRK-rich factor 2)
- OR51G2 (olfactory receptor family 51 subfamily G member 2)
- MRPL23 (mitochondrial ribosomal protein L23)
- FLNA (filamin A)
- IKBKG (inhibitor of nuclear factor kappa B kinase regulatory subunit gamma)
- SLC22A5 (solute carrier family 22 member 5)
- HOXA4 (homeobox A4)
- IRF1 (interferon regulatory factor 1)
- TRIM6 (tripartite motif containing 6)
- HOXA7 (homeobox A7)
- SHROOM1 (shroom family member 1)
- IL10RB (interleukin 10 receptor subunit beta)
- CFAP298 (cilia and flagella associated protein 298)
- CACNG6 (calcium voltage-gated channel auxiliary subunit gamma 6)
- SON (SON DNA and RNA binding protein)
- NR2E1 (nuclear receptor subfamily 2 group E member 1)
- SLC5A1 (solute carrier family 5 member 1)
- PIP5K1A (phosphatidylinositol-4-phosphate 5-kinase type 1 alpha)
- YWHAH-AS1 (YWHAH antisense RNA 1)
- TCP10L (t-complex 10 like)
- NRXN1 (neurexin 1)
- LENG9 (leukocyte receptor cluster member 9)
- MPP1 (MAGUK p55 scaffold protein 1)
- SEC63 (SEC63 protein translocation regulator)
- SNX27 (sorting nexin 27)
- NDUFA3 (NADH:ubiquinone oxidoreductase subunit A3)
- CAV2 (caveolin 2)
- HOXA13 (homeobox A13)
- HOXA6 (homeobox A6)
- PRKCG (protein kinase C gamma)
- ATP5PO (ATP synthase peripheral stalk subunit OSCP)
- F8A2 (coagulation factor VIII associated 2)
- EVX1 (even-skipped homeobox 1)
- EXT1 (exostosin glycosyltransferase 1)
- PISD (phosphatidylserine decarboxylase)

Set: CHD7
chromodomain helicase DNA binding protein 7. This gene encodes a protein that contains several helicase family domains. Mutations in this gene have been found in some patients with the CHARGE syndrome. [provided by RefSeq, Jul 2008] (NCBI Entrez Gene Database, 55636)
Link: http://www.ncbi.nlm.nih.gov/gene/55636
